GO term: monoatomic ion transmembrane transport
Species: Candidozyma auris
Database: Gene Ontology annotations
Description: A process in which a monoatomic ion is transported across a membrane. Monatomic ions (also called simple ions) are ions consisting of exactly one atom.
Identifier: GO:0034220
Synonyms: ion membrane transport; transmembrane ion transport
Parent terms: is a monoatomic ion transport; is a transmembrane transport
Child terms with annotated genes: monoatomic cation transmembrane transport (47); monoatomic anion transmembrane transport (2)
Aspect: biological process
Evidence codes: IEA electronic annotation

Genes annotated directly (2):
- CJI97_000885: acts upstream of or within, IEA
- B9J08_000867: acts upstream of or within, IEA

Further genes annotated to more specific terms (48):
- CJI97_002517
- B9J08_003518
- B9J08_003508
- B9J08_004593
- CJI97_003732
- B9J08_003341
- B9J08_002080
- B9J08_004933
- B9J08_003537
- B9J08_000517
- B9J08_002836
- B9J08_001856
- B9J08_003002
- B9J08_002108
- B9J08_001162
- B9J08_003776
- B9J08_005221
- B9J08_002855
- CJI97_003416
- B9J08_005138
- B9J08_005285
- B9J08_005509
- B9J08_002173
- B9J08_000436
- B9J08_000418
- B9J08_000020
- PMR1 (Ca(2+)/Mn(2+)-transporting P-type ATPase PMR1)
- B9J08_000831
- B9J08_002725
- B9J08_000002
- B9J08_002464
- B9J08_001677
- CJI97_000259
- B9J08_001360
- B9J08_001784
- CJI97_002271
- B9J08_001005
- B9J08_001893
- B9J08_000258
- B9J08_000473
- B9J08_002699
- CCH1 (Cch1p)
- B9J08_003529
- B9J08_001701
- B9J08_001150
- B9J08_003657
- B9J08_002199
- B9J08_001183
